Campylobacter jejuni subsp. jejuni 81116: curated Gene Ontology annotations
Source: UniProt-GOA
Evidence codes: EXP inferred from experiment; IDA direct assay; IMP mutant phenotype; ISS sequence or structural similarity

extracellular region (cellular component, GO:0005576)
- flaB (Flagellin B): located in, EXP PMID:28659885; located in, EXP PMID:27353476
- flaC (Secreted flagellin C): located in, EXP PMID:28659885
- flaA (Flagellin A): located in, EXP PMID:27353476; located in, EXP PMID:28659885

nor-spermidine biosynthetic process (biological process, GO:0045312)
- nspC (Carboxynorspermidine/carboxyspermidine decarboxylase): involved in, IDA PMID:20534592

spermidine biosynthetic process (biological process, GO:0008295)
- nspC: involved in, IDA PMID:20534592; involved in, IMP PMID:22025614

ADP-heptose-lipopolysaccharide heptosyltransferase activity (molecular function, GO:0008713)
- waaF (Lipooligosaccharide heptosyltransferase 2): enables, ISS

N-acetylneuraminate synthase activity (molecular function, GO:0050462)
- HS6.11 (N-acetylneuraminate synthase): enables, EXP PMID:38382015

N-acylneuraminate cytidylyltransferase activity (molecular function, GO:0008781)
- HS6.5 (N-acylneuraminate cytidylyltransferase): enables, EXP PMID:38382015

carboxy-lyase activity (molecular function, GO:0016831)
- nspC: enables, IDA PMID:20534592

protein homodimerization activity (molecular function, GO:0042803)
- nspC: enables, IDA PMID:20534592

pyridoxal phosphate binding (molecular function, GO:0030170)
- nspC: enables, IDA PMID:20534592
